laminin-321 trimer
Homo sapiens, Gene Ontology annotations

A laminin complex composed of alpha3, beta2 and gamma1 polypeptide chains.

Identifier: GO:0005612
Synonyms: laminin-7 complex; laminin-7A
Parent terms: is a laminin trimer
Aspect: cellular component
Evidence codes: IEA electronic annotation; TAS traceable author statement

Genes annotated directly (3):
- LAMA3 (laminin subunit alpha 3): part of, TAS PMID:21421915; IEA
- LAMB2 (laminin subunit beta 2): part of, TAS PMID:21421915; IEA
- LAMC1 (laminin subunit gamma 1): part of, TAS PMID:21421915; IEA
